Organism: Homo sapiens
Source: Enrichr library PFOCR Pathways 2023
Set type: genes read from a pathway figure of a published paper
Resource: https://pfocr.wikipathways.org/

Genes (10):
- ADA (adenosine deaminase)
- AHCY (adenosylhomocysteinase)
- AMPD1 (adenosine monophosphate deaminase 1)
- APRT (adenine phosphoribosyltransferase)
- ASL (argininosuccinate lyase)
- ATIC (5-aminoimidazole-4-carboxamide ribonucleotide formyltransferase/IMP cyclohydrolase)
- PNP (purine nucleoside phosphorylase)
- PNP2
- PPAT (phosphoribosyl pyrophosphate amidotransferase)
- XDH (xanthine dehydrogenase)

Gene set: PMC4458296 F1
Study: PMC4458296
